Relations of Homo sapiens ANKRD13A in MSigDB transcription factor motif sets, through Pathway Commons

ANKRD13A has its expression controlled by E2F1; EGR1; EGR2; EGR3; ESRRA; IL10; MEIS1; SF1; TGIF1; ZBTB14; ZIC1.